holoprosencephaly 7
Drosophila melanogaster, Alliance of Genome Resources disease annotations

A holoprosencephaly that has material basis in heterozygous mutation in the PTCH1 gene on chromosome 9q22.

Identifier: DOID:0110876
Synonyms: HPE7
Parent terms: is a autosomal dominant disease; is a holoprosencephaly
Evidence codes: IEA electronic annotation

Associated genes (1):
- ptc (patched): implicated via orthology, IEA based on PTCH1 (Hsa)
